Mouse 377 Micro
Mus musculus, Enrichr library Allen Brain Atlas 10x scRNA 2021

Set type: marker genes of a cell type
Resource: https://portal.brain-map.org/

Up-regulated or higher (98):
St3gal6 Sat1 Tmsb4x Lpcat3 Man2b1 Ctsz Rplp0 Ctsa Kctd12 Cotl1 Rps3 Actb Rpl35a Jund Rpl18 Ubc Uba52rt Rps4x Pnpla7 Ier2 Hexa Serinc3 Rpl32 Ntpcr Mknk1
Plxdc2 Rreb1 Cnot6 Rbm39 Nfkbia Mgat4a H3f3b Jun Rplp1 Rps11 Daglb Tpst2 Lyn Rpl27-ps3 Cd81 Stat3 Rps24 Mylip Wdr89 Rrbp1 Btg1 Cd83 Itm2b Rps12-ps3 Rps29
Vmp1 Grn Cst3 Paqr3 Gm10073 Fos Snx29 Zfp710 Eef1a1 Fau Rpl18a Dennd4a Btg2 Tmcc3 Rpl29 Tex14 Ier5 Zfhx3 Tpt1 Otulinl Rps14 Eef1d Glul Rps27rt Ophn1
Srgap2 Ftl1-ps1 Junb Pag1 Nfkbiz Blnk Lgmn B2m Ftl1 Wasf2 GM20388 Rrm2b Epb41l2 Slc16a6 Rps23 Cttnbp2nl Tgfbr1 Rpl39 Pde3b Rhob Rps9 Nudcd3 Npc2

Down-regulated or lower (365):
2900097C17RIK, Abr, AC149090.1, AC154200.1, Actg1, Actr2, Actr3, Aff4, Ago3, Akr1a1, Aldoa, Ambra1, Ank2, Ankrd11, Ankrd17, Anks1b, Apba1, Apc, App, Arb2a, Arf1, Arf5, Arid1b, Arih1, Arl6ip1,
Arl8b, Arpp19, Ash1l, Asxl2, Atp2b1, Atp2c1, Atp5f1a, Atp5f1d, Atp5f1e, Atp5if1, Atp5mg, Atp5pf, Atp6ap2, Atp6v0a1, Atp6v0b, Atp6v0d1, Atp6v1a, Atp6v1f, Atp6v1g1, Atp8a1, Atrx, Atxn1, Atxn7l3b, Bag1, BC031181,
Bmpr2, Bnip3l, Brd4, Brk1, Cacna1d, Cadm1, Calm1, Calm3, Calr, Camk2n1, Canx, Ccni, Cd47, Cdc50a, Cdk14, Celf1, Cfl1, Chka, Clasp2, Clip1, Cltc, Cmip, Cnbp, Cnot4, Cog5,
Cops9, Cox6a1, Cox6b1, Cox7a2, Cox7c, Cox8a, Crebbp, Csde1, Csmd1, Csnk1a1, D8Ertd738e, Ddx3x, Ddx5, Dennd1a, Dgkb, Dlg2, Dlgap1, Dpysl2, Dst, Dynll1, Dynll2, Eef1g, Eif1, Eif1b, Eif3h,
Eif4a2, Eif4g2, Eif4g3, Eif5a, Eif5b, Elavl1, Evl, Exoc4, Exoc6b, Fam168a, Fam174a, Fbxl17, Fbxo11, Fgfr2, Fis1, Fkbp1a, Fnip1, Fto, Fus, Gabarap, Gabarapl2, Gabrb1, Gatad2b, Gclm, GM47283,
Gnaq, Gnas, Gnb1, Gng2, Gpx4, Grb2, Gsk3b, H2az1, Hdac9, Herc2, Higd2a, Hint1, Hivep2, Hivep3, Hmgb1, Hmgn1, Hnrnpa2b1, Hnrnpa3, Hnrnpk, Hnrnpu, Hsbp1, Hsp90ab1, Hspa4, Hspa8, Igf1r,
Iscu, Itch, Kalrn, Kansl1, Kcnip4, Kcnma1, Khdrbs1, Klf13, Kmt2e, Kras, Lamtor1, Large1, Larp4b, Lncpint, Lrba, Lrrfip1, Luc7l, Luc7l2, Macf1, Mad1l1, Map1lc3a, Map2k1, Map4, Mapt, Marchf1,
Mat2a, Mbd5, Mbnl2, Med13l, Med28, Meg3, Mettl23, Mkln1, Mllt10, Mpc1, Mrfap1, mt-Nd3, mt-Nd4l, mt-Nd5, Mtpn, Mycbp2, Myl6, Myo9a, Ncoa2, Ncor1, Ndufa2, Nedd8, Nf1, Nisch, Nkain2,
Nktr, Nptn, Nrxn3, Nsd1, Oaz1, Ociad1, Ogfrl1, Ogt, Orc5, Oxct1, Oxr1, Pafah1b1, Paip2, Park7, Pcbp2, Pde4b, Pde4d, Pea15a, Pebp1, Phf14, Pitpna, Pkig, Pnisr, Polr1d, Pomp,
Ppp1ca, Ppp1r12a, Ppp1r9a, Ppp2r5c, Ppp3ca, Prdx5, Prkar1a, Prkcb, Prkce, Prkn, Psmb1, Pten, Ptges3, Ptk2b, Ptms, Ptprd, Pum1, Pum2, Qtman, Rab10, Rab14, Rab1a, Rab2a, Rab6a, Rabep1,
Rabgap1l, Rac1, Rap1gds1, Rbfox1, Rbm25, Rbm26, Reep5, Rere, Rheb, Rnf7, Rock1, Rock2, Rpl13a, Rpl22l1, Rpl24, Rpl36al, Rpl38, Rps26, Rsbn1l, Rsrp1, Rtn1, Rtn3, Rtn4, Rtraf, Sbf2,
Sdf4, Sec62, Selenof, Selenok, Selenot, Selenow, Sem1, Serbp1, Serinc1, Setd5, Sf3b1, Sipa1l1, Slc16a2, Slc23a2, Slc25a3, Slc25a4, Slc38a9, Smarca2, Smg6, Snap25, Snhg11, Snrk, Snrnp70, Snx3, Son,
Sorcs1, Sort1, Spag5, Spag9, Spire1, Spop, Sppl3, Sqstm1, Srp9, Srrm1, Srrm2, Srsf11, Srsf3, Srsf5, St13, Stag1, Sub1, Sumo1, Sumo2, Syngr1, Syt1, Tbca, Tcf4, Timm13, Tjp1,
Tln1, Tm9sf3, Tma7, Tmcc1, Tmed9, Tmem234, Tmsb10, Tnrc6b, Top1, Trio, Tspan13, Tspan7, Tuba1b, Tubb5, Ube2d2a, Ube2d3, Ubn2, Uqcr10, Uqcr11, Uqcrh, Uqcrq, Usp9x, Wac, Wapl, Wdfy3,
Wdr26, Wdr33, Ypel3, Ywhab, Ywhae, Ywhag, Ywhah, Ywhaz, Zbtb20, Zbtb7a, Zcchc7, Zdhhc20, Zfp292, Zfp706, Zmynd8
